Gene set: Double stranded RNA-induced gene expression
Species: Homo sapiens
Database: Enrichr library BioPlanet 2019
Set type: genes taking part in a curated pathway
Resource: https://tripod.nih.gov/bioplanet/

Genes (13):
- CHUK (component of inhibitor of nuclear factor kappa B kinase complex)
- DNAJC3 (DnaJ heat shock protein family (Hsp40) member C3)
- EIF2AK2 (eukaryotic translation initiation factor 2 alpha kinase 2)
- EIF2S1 (eukaryotic translation initiation factor 2 subunit alpha)
- EIF2S2 (eukaryotic translation initiation factor 2 subunit beta)
- IFNA1 (interferon alpha 1)
- IFNB1 (interferon beta 1)
- MAP3K14 (mitogen-activated protein kinase kinase kinase 14)
- MAP4K4 (mitogen-activated protein kinase kinase kinase kinase 4)
- NFKB1 (nuclear factor kappa B subunit 1)
- NFKBIA (NFKB inhibitor alpha)
- RELA (RELA proto-oncogene, NF-kB subunit)
- TP53 (tumor protein p53)
